Organism: Homo sapiens
Source: Harmonizome dataset Reactome Pathways 2024
Set type: pathway
Association: protein-pathway associations from curated pathways
Measurement: association by literature curation

Genes (30):
CLDN7 CLDN1 CLDN4 CLDN22 F11R CLDN3 CLDN8 CLDN20 PARD3 CLDN17 PARD6B CLDN15 CLDN19 PRKCI CLDN12 CLDN11 PARD6G CLDN14 CLDN9 CLDN18 PALS1 PARD6A CLDN16 CLDN6 CLDN5
PATJ CLDN10 CLDN2 CLDN23 CRB3

Set: Tight junction interactions
Link: https://reactome.org/PathwayBrowser/#/R-HSA-420029
